# Rac GTPase binding (GO:0048365)

Organism: Danio rerio
Source: FishEnrichr library GO Molecular Function 2018
Set type: genes annotated to a Gene Ontology molecular function

Genes (22):
- srgap1b (SLIT-ROBO Rho GTPase activating protein 1b)
- arhgap4a (Rho GTPase activating protein 4a)
- arhgdig (Rho GDP dissociation inhibitor gamma)
- srgap1a (SLIT-ROBO Rho GTPase activating protein 1a)
- srgap2 (SLIT-ROBO Rho GTPase activating protein 2)
- si:ch211-171h4
- pak4 (p21 protein (Cdc42/Rac)-activated kinase 4)
- si:dkey-8e10
- pak1 (p21 protein (Cdc42/Rac)-activated kinase 1)
- arhgdia (Rho GDP dissociation inhibitor alpha)
- arhgap17a (Rho GTPase activating protein 17a)
- pak2b (p21 protein (Cdc42/Rac)-activated kinase 2b)
- arhgap4b (Rho GTPase activating protein 4b)
- srgap3 (SLIT-ROBO Rho GTPase activating protein 3)
- sbk3 (SH3 domain binding kinase family, member 3)
- sh3bp1 (SH3-domain binding protein 1)
- arhgap44b (Rho GTPase activating protein 44b)
- arhgap17b (Rho GTPase activating protein 17b)
- pak2a (p21 protein (Cdc42/Rac)-activated kinase 2a)
- si:ch211-114m9
- pak6b (p21 protein (Cdc42/Rac)-activated kinase 6b)
- ocrl (OCRL inositol polyphosphate-5-phosphatase)
